# E4F1 (E4F transcription factor 1)

Organism: Homo sapiens
Source: ChEA3 tissue library, adipose
Content: genes co-expressed with the factor in samples of this tissue

Co-expressed genes (300):
CSNK1G2, SCRIB, POLRMT, CTBP1, ABHD17A, HGS, CACTIN, MIB2, AXIN1, CAPN10, DVL1, ZBTB17, STK11, LRFN4, PFKL, CAPN15, STRN4, CORO1B, INTS11, SSBP4, RABL6, SLC75A1, TP53I13, RNF126, FAAP100,
MBD3, IRF2BP1, C1orf159, TRMT61A, PIGQ, LZTS2, SELENOO, TRMT2A, GAK, FBXW5, FZR1, ZGPAT, NELFA, OGFR, CPTP, RHOT2, BTBD2, CEP131, LMF1, TBL3, ASPSCR1, VPS51, MAP3K10, RBM10, RNH1,
CFAP410, NR1H2, ARFRP1, ATG4B, DUS1L, ABHD16B, CLCN7, PHRF1, ALDH16A1, INTS1, TELO2, GMEB2, ZNF598, PIAS4, PPP1R37, DHX34, NELFB, ATP13A2, SIX5, CEP170B, ZNF787, HMG20B, MTA1, RBM42, LRP3,
CTDP1, ZNF205, LRRC45, MIIP, PPP1R16A, RFNG, IDUA, GNA11, DGCR2, TRABD, SGTA, GPS1, ADCK5, UBXN6, TMEM259, ZNF768, RABEP2, AP5Z1, ATAD3B, SLC38A10, DPP7, FASTK, GTPBP6, CIAO3, SCAND1,
ZFTRAF1, NAPRT, TRMU, APBA3, SGSM3, TSSC4, TUBGCP2, RHBDD3, ARMC5, SIRT6, SBF1, COPE, UCKL1, KIAA2013, NDOR1, YIPF2, UBE2J2, FBXL15, PTDSS2, DUS3L, PANK4, ESS2, GPAA1, LMF2, ADRM1,
EDC4, EME2, INPP5E, OPLAH, CAVIN3, ATP13A1, FLII, SCYL1, HDAC10, BRF1, ARHGEF18, PNKP, ZNF282, MCRIP1, DMPK, ALG12, ZDHHC8, LZTR1, FLYWCH1, DHX30, RAB40C, TYK2, FBF1, IKBKG, ENTPD6,
H1-10, TMUB1, ARSA, ARRDC1, TRMT1, MUS81, CHMP1A, NUDT22, PPP1R26, RP4-583P15.15, UPF1, CCDC22, ZC3H3, CHLSN, GSDMD, TOM1, PIDD1, INPPL1, GTPBP3, RPUSD1, WDR24, SNAPC4, PLCB3, GLI4, TMEM161A,
PARP10, ZNF579, PUF60, MRPL41, CPSF1, CHMP6, TSC22D4, SCAP, OSBPL5, COL18A1, LRRC14, DDX54, MRPL4, FCSK, CROCC, MXD4, WDR81, RNF40, SF3A2, ZNF524, EEF1D, BSG, CDC34, LRWD1, AKT1,
CLUH, PIEZO1, GET4, CTB-50L17.10, KLHL17, NME3, NECAB3, NOC4L, LIME1, HSPBP1, ARHGDIA, IMPDH1, KIFC2, ACAP3, SLC49A3, PAXX, TOP3B, GAS2L1, NUBP2, IGSF8, MPG, B3GAT3, LRRC47, TMEM175, PPP1R35,
ANTKMT, ANKS3, SCNN1D, BRICD5, PACS2, DOHH, C8orf82, ZNF574, TEPSIN, RPS6KA4, GIPC1, BAD, BCL7C, FURIN, AMDHD2, DAPK3, TCF3, JOSD2, MZT2B, FBXL8, MTG2, KATNB1, TMEM250, MAP2K2, ZNF446,
COQ8B, DNAJC5, PWWP2B, RALY, MROH1, MRPL38, FAAP20, AP2A1, CTU1, PCBP4, TCF25, RANBP3, GALK1, TAB1, TSC2, SAMD1, TAF6L, TRIP6, ZFPL1, SPSB3, AP3D1, FBXL19, BRAT1, CENPB, EVI5L,
EHMT2, ACD, MED26, TMEM129, AJM1, WFS1, NT5C, XRCC3, WIZ, SCAF1, PPP2R3B, MOGS, ZNHIT2, PEX10, PPAN, DMWD, ATG4D, MED25, PRKAR1B, NCLN, DPH1, WRAP73, TOLLIP, RBCK1, TMEM115
